Organism: Homo sapiens
Source: Enrichr library Rummagene signatures
Set type: gene sets mined from supplementary tables of open-access papers
Resource: https://rummagene.com/

Labelled down (185):
ABCB1, ACVR1C, AK5, ALDOC, ALMS1, ANAPC1, ANKRD44, ANO9, APEX1, ARHGEF18, ARHGEF9, ARMCX5, ATG16L1, ATM, AXIN2, B3GLCT, BBS4, BBS9, BCKDHB, BCL9L, BRWD1, CAPN7, CASK, CBFA2T2, CD247,
CELA1, CEP120, CEP85L, CNNM3, COLQ, COX19, CREBZF, CTSF, CUL4B, CXCR5, D2HGDH, DBP, DCUN1D4, DDHD2, DDX6, DGKA, DHRS3, DIDO1, DIP2A, DNMT3A, DSC1, DUS3L, EDAR, EIF3L, EIF4B,
ELP2, EPHA4, EPHX2, ETS1, EVL, FBXO11, FMNL3, GKAP1, GRAP, GRAPL, HERPUD2, HIP1R, HOOK1, HP1BP3, ID3, IKZF1, IL21R, IL23A, IL2RB, INTS6, JADE1, KANSL1, KIF5C, KLHL3, KLRC4-KLRK1,
KLRK1, LANCL1, LRCH1, LRIG1, LTBP3, LY9, MALT1, MAML2, MAN1C1, MDM4, MID2, MLLT6, MTX3, MYBL1, MYO9A, NDRG2, NLE1, NOG, NR3C2, NRF1, NT5E, NUBPL, OBSCN, OTUD4, PACS1,
PARP16, PCYOX1, PHC1, PHLDB3, PHLPP2, PIKFYVE, PITPNC1, PLA2G6, PLCG1, PLEKHG4, PLXNA3, POLR1C, PPM1B, PPP1R16B, PPRC1, PRKCH, PRKRIP1, PRMT2, PRPF38A, PTPN4, RAB11FIP4, RHOH, RNF166, RNF216, RNF38,
RORC, RPL3, RPRD2, RPTOR, RSAD1, RUNX2, S1PR1, SARM1, SCAF8, SCAI, SCMH1, SEMA4F, SETD2, SH3YL1, SLC25A42, SLC29A2, SLC30A4, SLC41A1, SLC7A6, SNPH, SPATA13, STXBP5, SUPT20H, TARDBP, TBC1D10C,
TCF7, TGFBR2, THADA, TMEM243, TMEM8B, TNRC6B, TRERF1, TSGA10, TTC39B, TUBGCP6, TXK, UBASH3A, UFM1, UNC119B, UNKL, URGCP, USP13, VWA8, WDR33, WDR86, WDR89, YLPM1, ZBTB20, ZBTB4, ZCWPW1,
ZFP36L2, ZHX2, ZIK1, ZNF324, ZNF324B, ZNF346, ZNF418, ZNF786, ZNF880, ZSCAN25

Set: PMC9880519-PUL2-13-e12191-s002.xlsx-PBMCs-COVID-19-PAH-down-PBMC
Study: PMC9880519
